microRNA set: OPN5
Species: Homo sapiens
Database: miEAA, miRTarBase mature

microRNAs (24):
- hsa-miR-1248
- hsa-miR-1277-5p
- hsa-miR-136-3p
- hsa-miR-190a-3p
- hsa-miR-204-5p
- hsa-miR-211-5p
- hsa-miR-329-3p
- hsa-miR-362-3p
- hsa-miR-3675-3p
- hsa-miR-3924
- hsa-miR-3941
- hsa-miR-4684-5p
- hsa-miR-4714-3p
- hsa-miR-4755-5p
- hsa-miR-4778-3p
- hsa-miR-4789-3p
- hsa-miR-4789-5p
- hsa-miR-5006-3p
- hsa-miR-5011-5p
- hsa-miR-505-3p
- hsa-miR-603
- hsa-miR-623
- hsa-miR-6875-3p
- hsa-miR-8485
